# fatty acid amide hydrolase activity

Organism: Arabidopsis thaliana
Source: Gene Ontology annotations
Aspect: molecular function
Evidence codes: EXP inferred from experiment; IEA electronic annotation

Catalysis of the hydrolysis of a fatty acid amide to yield a fatty acid.

Genes annotated directly (1):
- FAAH (fatty acid amide hydrolase): enables, EXP PMID:12824167; IEA

Identifier: GO:0017064
Parent terms: is a hydrolase activity, acting on carbon-nitrogen (but not peptide) bonds, in linear amides
